Organism: Mus musculus
Source: Rat Genome Database disease ontology annotations
Evidence codes: IAGP association of genotype and phenotype; ISO sequence orthology

Genes annotated directly (2):
- Mitf (melanogenesis associated transcription factor): IAGP from MouseDO; ISO from ClinVar PMID:16199547
- Pax3 (paired box 3): IAGP from MouseDO; ISO from OMIM; ISO from ClinVar PMID:10942418

Disease: Waardenburg syndrome type 1
A Waardenburg syndrome characterized by autosomal dominant inheritance of congenital deafness; pigmentation anomalies of eyes, hair, and skin; and dystopia canthorum that has material basis in heterozygous mutation in the PAX3 gene on chromosome 2q36.
Identifier: DOID:0110948
Synonyms: Waardenburg's syndrome type 1; Waardenburg syndrome type I; Waardenburg syndrome with dystopia canthorum; WS1
Parent terms: is a Waardenburg syndrome
